autosomal dominant autoinflammation, panniculitis, and dermatosis syndrome
Rattus norvegicus, Alliance of Genome Resources disease annotations

An autoinflammation, panniculitis, and dermatosis syndrome characterized by the onset of autoinflammatory features in infancy, including fever, aseptic skin lesions, panniculitis, and poor wound healing that has material basis in heterozygous dominant-negative mutation in the OTULIN gene on chromosome 5p15.

Identifier: DOID:0061169
Parent terms: is a autosomal dominant disease; is a autoinflammation, panniculitis, and dermatosis syndrome
Evidence codes: IEA electronic annotation

Associated genes (1):
- Otulin (OTU deubiquitinase with linear linkage specificity): implicated via orthology, IEA based on OTULIN (Hsa)
